Organism: Homo sapiens
Source: DSigDB
Evidence: Therapeutic Target Database

Inhibitor (5):
- SSTR1 (somatostatin receptor 1)
- SSTR2 (somatostatin receptor 2)
- SSTR3 (somatostatin receptor 3)
- SSTR4 (somatostatin receptor 4)
- SSTR5 (somatostatin receptor 5)

Compound: CHEMBL408338
